GO term: lipopolysaccharide transport
Species: Rattus norvegicus
Database: Gene Ontology annotations
Description: The directed movement of lipopolysaccharides into, out of or within a cell, or between cells, by means of some agent such as a transporter or pore. A lipopolysaccharide is any of a group of related, structurally complex components of the outer membrane of Gram-negative bacteria. Lipopolysaccharides consist three covalently linked regions, lipid A, core oligosaccharide, and an O side chain. Lipid A is responsible for the toxicity of the lipopolysaccharide.
Identifier: GO:0015920
Synonyms: LPS transport
Parent terms: is a lipid transport; is a carbohydrate derivative transport
Aspect: biological process
Evidence codes: ISO sequence orthology

Genes annotated directly (2):
- Lbp (lipopolysaccharide binding protein): involved in, ISO
- Scarb1 (scavenger receptor class B, member 1): involved in, ISO
